GO term: regulation of epithelial cell differentiation
Species: Canis lupus familiaris
Database: Gene Ontology annotations
Description: Any process that modulates the frequency, rate or extent of epithelial cell differentiation.
Identifier: GO:0030856
Parent terms: is a regulation of cell differentiation; is a regulation of multicellular organismal development
Regulates: regulates epithelial cell differentiation
Child terms with annotated genes: negative regulation of epithelial cell differentiation (16); positive regulation of epithelial cell differentiation (34); regulation of polarized epithelial cell differentiation (1); regulation of endothelial cell differentiation (22); regulation of epidermal cell differentiation (32); regulation of hepatocyte differentiation (1); regulation of lung ciliated cell differentiation (2); regulation of odontoblast differentiation (5); regulation of lens fiber cell differentiation (3); regulation of intestinal epithelial cell development (1); regulation of epithelial cell differentiation involved in kidney development (8)
Aspect: biological process
Evidence codes: IBA biological aspect of ancestor; IEA electronic annotation

Genes annotated directly (1):
- GATA3 (GATA binding protein 3): involved in, IBA; IEA

Further genes annotated to more specific terms (73):
- ADD1 (adducin 1)
- AJAP1 (adherens junctions associated protein 1)
- APOLD1 (apolipoprotein L domain containing 1)
- ATOH8 (atonal bHLH transcription factor 8)
- BMP4 (bone morphogenetic protein 4)
- BTG1 (BTG anti-proliferation factor 1)
- CDH5 (cadherin 5)
- CLDN5 (claudin 5)
- COPS3 (COP9 signalosome subunit 3)
- CTNNB1 (catenin beta 1)
- CYP27B1 (cytochrome P450 family 27 subfamily B member 1)
- DSG1 (desmoglein 1)
- DSG2 (desmoglein 2)
- DSP (desmoplakin)
- ERRFI1 (ERBB receptor feedback inhibitor 1)
- EXTL3 (exostosin like glycosyltransferase 3)
- FOXE3 (forkhead box E3)
- FOXJ1 (forkhead box J1)
- FOXJ2 (forkhead box J2)
- FOXN1 (forkhead box N1)
- GDF2 (growth differentiation factor 2)
- GDF3 (growth differentiation factor 3)
- GDNF (glial cell derived neurotrophic factor)
- IKBKB (inhibitor of nuclear factor kappa B kinase subunit beta)
- IL1B (interleukin 1 beta)
- IPO7 (importin 7)
- JAG1 (jagged canonical Notch ligand 1)
- KDF1 (keratinocyte differentiation factor 1)
- KLF7 (KLF transcription factor 7)
- KRT84 (keratin 84)
- LHX1 (LIM homeobox 1)
- LIF (LIF interleukin 6 family cytokine)
- MACROH2A1 (macroH2A.1 histone)
- MACROH2A2 (macroH2A.2 histone)
- MAFF (MAF bZIP transcription factor F)
- MAFG (MAF bZIP transcription factor G)
- MED1 (mediator complex subunit 1)
- MESP1 (mesoderm posterior bHLH transcription factor 1)
- MMP9 (matrix metallopeptidase 9)
- MSX1 (msh homeobox 1)
- NUMA1 (nuclear mitotic apparatus protein 1)
- OSR1 (odd-skipped related transcription factor 1)
- OVOL2 (ovo like zinc finger 2)
- OVOL3 (ovo like zinc finger 3)
- PAX8 (paired box 8)
- PKP1 (plakophilin 1)
- PRKCH (protein kinase C eta)
- PROC (protein C, inactivator of coagulation factors Va and VIIIa)
- RHOB (ras homolog family member B)
- S1PR2 (sphingosine-1-phosphate receptor 2)
- S1PR3 (sphingosine-1-phosphate receptor 3)
- SERPINE1 (serpin family E member 1)
- SFRP4 (secreted frizzled related protein 4)
- SGPP1 (sphingosine-1-phosphate phosphatase 1)
- SHOC2 (SHOC2 leucine rich repeat scaffold protein)
- SOX9 (SRY-box transcription factor 9)
- SPRED1 (sprouty related EVH1 domain containing 1)
- SPRED2 (sprouty related EVH1 domain containing 2)
- SRSF6 (serine and arginine rich splicing factor 6)
- SULT2B1 (sulfotransferase family 2B member 1)
- TLR9 (toll like receptor 9)
- TMEM100 (transmembrane protein 100)
- TNF (tumor necrosis factor)
- TNK2 (tyrosine kinase non receptor 2)
- TRIM16 (tripartite motif containing 16)
- VCL (vinculin)
- VDR (vitamin D receptor)
- VEZF1 (vascular endothelial zinc finger 1)
- WFDC2 (WAP four-disulfide core domain 2)
- ZBED2 (zinc finger BED-type containing 2)
- ZEB1 (zinc finger E-box binding homeobox 1)
- ZFP36 (ZFP36 ring finger protein)
- ZFP36L1 (ZFP36 ring finger protein like 1)
